Organism: Homo sapiens
Source: Human Protein Atlas

Genes (9):
AZIN1 OAZ1 AZIN2 ODC1 SRM OAZ2 AMD1 OAZ3 SMS

Gene class: Polyamine biosynthesis
